# negative regulation of peptide hormone secretion

Organism: Homo sapiens
Source: Harmonizome dataset GO Biological Process Annotations 2023
Set type: biological process
Association: gene-biological process associations from curated gene annotations
Measurement: association by literature curation

Any process that decreases the rate, frequency, or extent of the regulated release of a peptide hormone from secretory granules. (Gene Ontology, GO_0090278)

Genes (19):
- ADRA2A (adrenoceptor alpha 2A)
- INHBB (inhibin subunit beta B)
- KCNJ11 (potassium inwardly rectifying channel subfamily J member 11)
- SFRP1 (secreted frizzled related protein 1)
- FAM3D (FAM3 metabolism regulating signaling molecule D)
- SIRT4 (sirtuin 4)
- CCN3 (cellular communication network factor 3)
- CHGA (chromogranin A)
- REST (RE1 silencing transcription factor)
- CRHBP (corticotropin releasing hormone binding protein)
- CRH (corticotropin releasing hormone)
- FOXO1 (forkhead box O1)
- PSMD9 (proteasome 26S subunit, non-ATPase 9)
- KCNB1 (potassium voltage-gated channel subfamily B member 1)
- PRKN (parkin RBR E3 ubiquitin protein ligase)
- FFAR4 (free fatty acid receptor 4)
- IRS1 (insulin receptor substrate 1)
- MIDN (midnolin)
- BMP8A (bone morphogenetic protein 8a)

Link: http://amigo.geneontology.org/amigo/term/GO_0090278
